Organism: Mus musculus
Source: miEAA, GO Annotations indirect mature

microRNAs (248):
mmu-miR-3095-3p, mmu-miR-290a-5p, mmu-miR-759, mmu-miR-5127, mmu-miR-3473d, mmu-miR-466a-5p, mmu-miR-1933-3p, mmu-miR-223-3p, mmu-miR-141-3p, mmu-miR-3082-5p, mmu-miR-664-3p, mmu-miR-125b-1-3p, mmu-miR-1199-5p, mmu-miR-17-5p, mmu-miR-669f-3p, mmu-miR-26a-5p, mmu-miR-668-3p, mmu-miR-339-5p, mmu-miR-181b-5p, mmu-miR-5101, mmu-miR-301b-3p, mmu-miR-3082-3p, mmu-miR-491-5p, mmu-miR-743b-3p, mmu-miR-875-3p,
mmu-miR-27b-3p, mmu-miR-126a-3p, mmu-miR-743a-3p, mmu-miR-3470b, mmu-miR-497a-5p, mmu-miR-351-5p, mmu-miR-181a-5p, mmu-miR-1907, mmu-miR-136-5p, mmu-miR-201-5p, mmu-miR-125b-5p, mmu-miR-5119, mmu-miR-675-3p, mmu-miR-1187, mmu-miR-692, mmu-miR-295-3p, mmu-miR-3097-5p, mmu-miR-9-5p, mmu-miR-466c-5p, mmu-miR-16-5p, mmu-miR-1224-5p, mmu-miR-1971, mmu-miR-434-3p, mmu-miR-871-5p, mmu-miR-1188-5p,
mmu-miR-5120, mmu-miR-105, mmu-miR-10a-5p, mmu-miR-717, mmu-miR-302b-3p, mmu-miR-466n-3p, mmu-miR-30d-5p, mmu-miR-466o-5p, mmu-miR-709, mmu-miR-466e-3p, mmu-miR-30a-5p, mmu-miR-451a, mmu-miR-128-3p, mmu-miR-146b-5p, mmu-miR-327, mmu-miR-322-5p, mmu-miR-3073a-5p, mmu-miR-466l-3p, mmu-miR-93-5p, mmu-miR-297b-5p, mmu-miR-5135, mmu-miR-340-5p, mmu-miR-3058-5p, mmu-miR-302d-3p, mmu-miR-665-3p,
mmu-miR-182-5p, mmu-miR-466m-3p, mmu-miR-33-5p, mmu-miR-706, mmu-miR-362-3p, mmu-miR-24-3p, mmu-miR-5134-5p, mmu-miR-143-3p, mmu-miR-200c-3p, mmu-miR-212-3p, mmu-miR-5112, mmu-miR-466d-3p, mmu-miR-5125, mmu-miR-294-3p, mmu-miR-466p-5p, mmu-miR-302a-3p, mmu-miR-1930-5p, mmu-miR-106b-5p, mmu-let-7i-5p, mmu-miR-669m-3p, mmu-miR-291b-3p, mmu-miR-27a-5p, mmu-miR-1981-5p, mmu-miR-125b-2-3p, mmu-miR-3470a,
mmu-miR-1839-5p, mmu-miR-568, mmu-miR-338-5p, mmu-miR-343, mmu-miR-29b-3p, mmu-miR-1941-5p, mmu-miR-30c-5p, mmu-miR-146a-5p, mmu-miR-1912-3p, mmu-miR-466a-3p, mmu-miR-466p-3p, mmu-miR-466c-3p, mmu-miR-669m-5p, mmu-miR-1198-5p, mmu-miR-804, mmu-miR-1955-3p, mmu-miR-21a-5p, mmu-miR-466e-5p, mmu-miR-216b-5p, mmu-miR-599, mmu-miR-98-5p, mmu-miR-1934-5p, mmu-miR-466k, mmu-miR-466i-5p, mmu-miR-134-5p,
mmu-miR-377-3p, mmu-miR-3103-3p, mmu-miR-144-3p, mmu-miR-1195, mmu-miR-195a-5p, mmu-miR-1894-3p, mmu-miR-146a-3p, mmu-miR-31-5p, mmu-miR-335-3p, mmu-miR-15b-5p, mmu-miR-421-3p, mmu-miR-883a-3p, mmu-miR-133a-3p, mmu-miR-466h-5p, mmu-miR-1192, mmu-miR-23a-3p, mmu-miR-544-3p, mmu-miR-511-3p, mmu-miR-142a-3p, mmu-miR-1197-3p, mmu-miR-873a-5p, mmu-miR-7a-5p, mmu-miR-3064-5p, mmu-miR-1927, mmu-miR-1b-5p,
mmu-miR-467f, mmu-miR-1970, mmu-miR-3069-3p, mmu-miR-139-5p, mmu-miR-1264-3p, mmu-miR-20a-5p, mmu-miR-653-5p, mmu-miR-335-5p, mmu-miR-3085-3p, mmu-miR-23a-5p, mmu-miR-466d-5p, mmu-miR-883b-3p, mmu-miR-376b-3p, mmu-miR-3572-3p, mmu-miR-199a-5p, mmu-let-7e-5p, mmu-miR-124-3p, mmu-miR-466f-3p, mmu-miR-410-5p, mmu-miR-3087-3p, mmu-miR-29a-3p, mmu-miR-484, mmu-miR-1904, mmu-miR-155-5p, mmu-miR-122-5p,
mmu-miR-875-5p, mmu-miR-466m-5p, mmu-miR-30e-5p, mmu-miR-758-3p, mmu-miR-876-5p, mmu-miR-3065-5p, mmu-miR-34b-5p, mmu-miR-703, mmu-miR-324-3p, mmu-miR-425-5p, mmu-miR-297b-3p, mmu-miR-186-5p, mmu-miR-760-3p, mmu-miR-149-5p, mmu-miR-466j, mmu-miR-1943-5p, mmu-miR-106a-5p, mmu-miR-329-3p, mmu-miR-698-3p, mmu-miR-129-5p, mmu-miR-384-5p, mmu-miR-296-3p, mmu-miR-22-3p, mmu-miR-3473c, mmu-miR-19a-3p,
mmu-miR-3102-3p, mmu-miR-126a-5p, mmu-miR-363-5p, mmu-miR-467g, mmu-miR-466n-5p, mmu-miR-495-3p, mmu-miR-200b-3p, mmu-miR-1896, mmu-miR-489-3p, mmu-miR-129-2-3p, mmu-miR-27a-3p, mmu-miR-3060-3p, mmu-miR-297a-5p, mmu-miR-3089-5p, mmu-miR-684, mmu-miR-466b-5p, mmu-miR-3110-5p, mmu-miR-1958, mmu-miR-3069-5p, mmu-miR-503-5p, mmu-miR-15a-5p, mmu-miR-297c-5p, mmu-miR-466o-3p, mmu-miR-224-5p, mmu-miR-320-3p,
mmu-miR-30b-5p, mmu-miR-20b-5p, mmu-miR-216a-5p, mmu-miR-3097-3p, mmu-miR-150-5p, mmu-miR-466i-3p, mmu-miR-375-3p, mmu-miR-125a-5p, mmu-miR-378a-3p, mmu-miR-1964-5p, mmu-miR-10b-5p, mmu-miR-674-5p, mmu-miR-298-5p, mmu-miR-3074-2-3p, mmu-miR-466b-3p, mmu-miR-532-3p, mmu-miR-291a-3p, mmu-miR-33-3p, mmu-miR-129-1-3p, mmu-miR-292a-5p, mmu-miR-19b-3p, mmu-miR-466l-5p, mmu-miR-203-3p

microRNA set: cellular response to lipopolysaccharide (GO:0071222)
